GO term: erythrocyte enucleation
Species: Bos taurus
Database: Gene Ontology annotations
Description: The process in which nucleated precursor cells lose their nucleus during erythrocyte maturation.
Identifier: GO:0043131
Parent terms: is a enucleation; part of enucleate erythrocyte maturation
Aspect: biological process
Evidence codes: IEA electronic annotation; ISS sequence or structural similarity

Genes annotated directly (2):
- NEMP1 (nuclear envelope integral membrane protein 1): involved in, ISS; IEA
- PLEK2 (pleckstrin 2): involved in, IEA
